Organism: Homo sapiens
Source: ChEA3 tissue library, pancreas
Content: genes co-expressed with the factor in samples of this tissue

Co-expressed genes (300):
RP11-474C8.3, RP3-369A17.2, OR8B12, IGHV3-52, RP11-321E2.5, HMGN1P6, RP11-144A16.3, IGHV4OR15-8, HSFY4P, AC008984.7, IGKV2-26, TRAJ60, HMGB3P16, TRAJ13, SIGLEC27P, OR4C3, RP11-65B23.5, TRBJ1-5, OR2G2, ASS1P7, AC006987.5, C1GALT1P2, AC072061.2, AC064853.3, TRBV6-1,
RP11-93O14.1, TRAJ49, RP11-698E18.1, RP11-790I12.6, TRAV1-1, RP11-46D6.5, GOT2P1, TRAV38-2DV8, SLC10A5P1, OR52B5P, TRBJ1-6, TRAV8-1, AC006116.14, RP11-780M14.1, DUSP29, LINC02694, KRTAP10-6, TMEM244, OR8S21P, PRYP3, RP11-478H13.4, NDUFB4P1, SETP9, IGLJ1, RP11-404F10.6,
RP11-561C5.7, RPS4Y2, IGHV1OR15-4, RP11-361C13.1, OR14L1, SPATA22, RP11-641C17.3, RP11-294C11.2, OVOS2P, GMCL1P2, IFNWP5, CNN3P1, HBG1, AC104389.2, VENTXP3, OR1D4, IGHV1OR15-1, RP11-294C11.4, OR1C1, BP-2168N6.3, OR11G1P, FAF2P1, THAP12P3, CDC14C, FAM106DP,
AC006548.19, USP9YP28, AGGF1P10, NIFKP3, RP11-17M15.2, CTD-2193P3.1, KLRF2, MAGEC3, RPL19P14, RP11-506K19.1, TOPAZ1, RP11-75L1.6, BRIX1P1, CLLU1-AS1, ARSDP1, SCGB1C1, RP13-93L13.1, BUD13P1, CABP5, HLA-DRB8, TRBJ2-4, KRT27, ARF4P1, PHB1P4, RARRES2P2,
AC087499.7, KRT12, TRBV7-4, VENTXP6, CTD-2200P10.1, CD96, METTL21EP, PKP4P1, XXBAC-BPG32J3.20, AC092646.1, FAM170B, PRELID1P2, TRBV7-3, TRIM40, RP11-58A17.3, RP11-487E1.2, ITGA2B, RP11-304C12.4, LANCL3, RP1-7G5.5, ASS1P1, AC112198.1, BCAR1P2, AKR1C5P, LOC100421166,
TPT1P4, SPANXN4, NCBP2L, BMS1P13, TRGVA, CD80, RP11-465I4.3, LY6G6F, OR10AH1P, RP11-294C11.5, FMO7P, MTND1P15, HPSE, IGKV3OR2-268, GCSAML, KLRC2, GLYATL1P2, LY6G6E, TRBV3-1, CCL4L2, JAM3, TRBV7-5, GP1BA, MPIG6B, ITGB3,
MORC1, EGF, VEPH1, PROS1, GASK1A, AC006116.27, PTPRJ, RP11-473O4.1, VDAC2P3, FGF16, IL9, TREML1, SPATA16, RPSAP72, WASF4P, PRKG1, RP4-659I19.1, RP11-712B9.5, LSMEM1, PCYT1B, LGALSL, TPM3P2, PTCRA, PADI4, TM6SF1,
TMSB4Y, RP11-632K20.2, PPBP, ARHGAP18, TUBB8P8, BMP6, FCER1G, SCGB1C2, OR6R1P, OXTR, CLEC1B, RGS6, SH3BGRL2, RABGAP1L, CD36, GP9, ARHGAP6, BCAR1P1, PTGS1, EMCN, SEMA4D, RP3-465N24.5, ACER2, GKN3P, IGLV9-49,
CTSW, PDE5A, XK, SUSD3, PTGDR, P2RX1, CAV3, GP6, UBTFL5, RP1-128O3.6, NT5M, PF4, CYTL1, MARCHF2, KRT72, KRT17P8, GP1BB, CFAP161, RAB37, TAL1, PKHD1L1, KRT73, MT-ND2, HSPB1P2, CAPN11,
DPEP3, RAB31, MCUR1, H4C10P, NDUFAF4P3, ALOX12, LOXHD1, SELP, FRMD3, DYNC1I2P1, RP11-755J8.1, MMD, AC090958.5, DGKG, H2AB1, CMTM2, STON1-GTF2A1L, OSBP2, RP11-142C4.4, TRBV26OR9-2, RP11-432I13.6, SUSD1, PPBPP2, TESPA1, MEIS3P2,
ATP13A5, CYP2F2P, ACRBP, AVPR1A, LGALS12, TRPC6, ZNF438, GSTA6P, RP11-293A21.2, C5orf67, OPN5, CNST, CTB-127M13.1, ZNF385D, EHD3, HSPB3, SH3BGRL, TLK1, TRAPPC3L, TRHR, RP4-798A17.5, PZP2P, CD226, ANGPT1, SCGB2B3P,
GNAZ, DTHD1, DADB-110M10.7, XXBAC-BPG32J3.19, GVINP2, TRGV7, GRAP2, GPR55, MCEMP1, GNG11, AL356053.1, ELOVL7, SLC24A3, F13A1, MPL, GFI1B, ACCSL, RP11-142C4.5, RHOBTB1, SLC9A9, OR7A17, DUXAP1, FAM30C, TPM3P7, SKAP2

Transcription factor: FAM170A (family with sequence similarity 170 member A)
